Organism: Mus musculus
Source: DIANA-TarBase v9 (part 1 of 2)

Targets supported by HITS-CLIP (2311):
Ptpn23, Uty, Als2, Tns2, Msl1, Crebl2, Fgd6, Rab14, Ubp1, Plaa, Ino80d, Setx, Psmd4, Stxbp1, Carf, Socs1, Epha2, Tram1, Hadha, Clcn3, Sars1, Sepsecs, Ndufaf1, Tsc2, Gdi2,
Fabp4, Fbxo32, Zfp719, Rpain, Dtl, Atl3, Stat4, Pnpo, Hagh, Ap1s1, Pax5, Abhd18, Prkacb, Lrig2, Yipf4, Vps4b, Exosc4, Sanbr, Ufl1, Hycc1, Med12, Hivep2, Huwe1, Prpf39, Cpne6,
Sfpq, Hipk1, Fndc3b, Dennd6a, Pbx2, Trip12, Zfp36l1, Dvl1, Prkar1a, Mysm1, Osgin1, Coa4, Patj, Clec2i, Mga, Slc30a7, B3gnt2, C1qbp, Ccnt2, Ppm1k, Cars1, Ca3, Rai1, Marveld2, Tm7sf3,
Plcg2, Lmln, Mboat1, Ankrd12, Inip, Cdon, Nup98, Baz1b, Vbp1, Zcchc14, Syngr2, Eif3l, Atf7, Arhgap15, Ccnt1, Lims2, Ttbk2, S1pr3, Gmfb, Ubxn4, F12, Rhpn2, Usp25, Homer1, Kcnh2,
Dph6, Fam199x, Mdm2, Glmn, Hadh, Tbcel, Xpo5, Atp1a1, Ipo7, Copb2, Dynlt3, Kdm8, Dync1li2, Dnajc13, Tpp2, Tmem106b, Kdm2a, Htt, Afdn, Mgme1, Spice1, Nktr, Mettl3, Zbtb21, Fuom,
Rnf5, Hipk3, Nvl, Prdx3, Dram2, Dek, Slc5a3, Mtmr12, Sbno1, Pprc1, Kantr, Setd7, Naa40, Zfr, Ripk2, Usp14, Mboat2, 9530068E07Rik, Rabgap1, Adam1a, Atmin, Slc20a1, Ptchd1, Zhx1, Nosip,
Ncapg2, Mapk14, Ssh3, Opa1, Gpd2, Armc5, Ncbp3, Rhbdf2, Stambpl1, Zc3h13, Ugt3a1, Pfkm, Cog3, Aff4, Atp5f1b, Gdf11, Mcoln1, Crabp2, Slc1a2, Ugt2b35, Lrp1, Eif5b, Trip13, Kdm1a, Dock2,
Ccdc47, Nelfcd, Aebp2, Gorasp2, Alg10, Aftph, Atxn10, Sec61b, Ascc3, Lyz2, Angel2, Smim15, Cdca4, Arhgef19, Ppp2r1b, Fah, Smarcb1, Ero1a, Atxn3, E2f6, Soat1, Mosmo, Ttc14, Ncapg, Nrdc,
Mgat1, Lyst, Cps1, Tbc1d2b, Det1, Tor1aip2, Svil, Tomm70a, Pikfyve, Hspa14, Srebf1, Hs3st1, Cdkn1b, Slc11a1, Plekha3, Ube4b, Tubgcp5, Zfyve26, Zfpl1, Phaf1, Sri, Ddx21, Smyd3, Aff3, Mcts1,
Papss1, Noc2l, Vgll4, Tnfsf11, Uri1, Etaa1, Sppl3, Birc6, Nkiras1, Rbl2, Fbxw7, Hat1, Pdcl, Irf9, Ipo5, Ing1, Rfx3, Lima1, Klf7, Gpr174, Itga7, Zfp40, Ncor1, Kdm4c, Strn4,
Gpbp1l1, Tox4, Prkcq, Nfkbiz, Sos1, Map3k7, Rcl1, Cxcl12, Dipk2a, Efcab14, Rnf111, Marchf6, Cdc42se2, Wac, Slc2a3, Ift70b, Actr8, Itpripl2, Hpse, Polq, Nek9, Pygl, Cln8, Adamtsl3, Usp5,
Trappc2b, Arid3a, Atp6ap1, 2510009E07Rik, Ube2k, Exoc6b, Sec31a, Mios, Khdrbs1, Tex15, Pex5, Pdzd8, Dennd4c, Patl1, Ube4a, Bub1b, Tpp1, Ythdc2, Acin1, Lcorl, Nudt16l1, Zfc3h1, Itga4, Ubn2, Washc5,
Azin1, Virma, Pcbp2, Ttc33, Nras, Zfp275, Snx18, Ecpas, Rc3h2, Acbd5, Cdk9, Cdo1, Xpnpep3, Rap2a, Rassf8, Siah1a, Topors, Gspt1, Ugt1a1, Myadm, Rbbp6, Tpx2, Prmt3, Ppp1r13b, Heca,
Thada, Eloa, Lgmn, Kmt2e, Bcl6, Tbc1d8b, Usp6nl, Cmas, Cs, Taldo1, Zfp367, Cbl, Ago1, Elk4, Pdk3, Naa30, Syde2, Smc6, Scml2, Rlf, Kras, Ssh2, Ccndbp1, Arhgap11a, Yod1,
Med14, Ago2, Thap2, Med13, Taf7, Klhl15, Notch2, Ppara, Pip5k1a, Ssrp1, Hip1, Phc3, Ankrd50, Dicer1, Snrpa1, Hsp90ab1, Stat5b, Ripor2, Zcchc3, Dcaf15, Osmr, Uimc1, Frs2, Lyset, Vezf1,
Ap5m1, Srek1ip1, Psmb9, Rhob, Dusp9, Psmf1, Nup205, Zbed6, Pcif1, Mastl, Tut7, Zfp638, Dnaja2, Brip1, Hnrnpu, Tubg1, Hnrnpa2b1, Nfib, Clk1, Cab39, Mthfd2, Ehd1, Cnot6l, Hnrnpl, Wdr33,
Bltp1, Mug1, Man1a2, Gjb1, Copa, Grk6, Pphln1, Bcl2l11, Nfkb1, Hdac2, mt-Co2, Hsd17b4, Kctd12, Ppp2cb, Arhgap1, Arl5b, Arf3, Btg1, St8sia1, Apc, Ikzf1, Sik3, Hmgcr, Arfgef1, Ikzf2,
Ccdc34, Npm1, Cd72, Ube2g1, Tmco6, Vcpip1, Robo1, Fitm2, Mbnl2, Serbp1, Dennd5a, D630039A03Rik, Ctps2, Ube2d3, Mmp12, Dhx36, Cux1, Qrich1, Smarcad1, Psmc6, Tmco1, Wdr82, Wapl, Cggbp1, Rmdn1,
Prob1, Mat2a, Trmt10a, Ythdf1, Clasp1, Rpa2, Pigq, Hdgfl3, Strn3, Pak1, Prpf40a, Atxn1, Eea1, Ankrd26, Slc6a6, Ncln, Eprs1, Tnrc6c, Capn7, Zfp729a, Cap1, Ccr5, Sec61bl, Ergic2, Herc1,
Tbc1d14, Cpsf7, Ints2, Zfp592, Extl3, Clec4d, Pon2, Hnrnph3, Pdpr, Foxk2, Nacc1, Nipbl, Brd1, Casc3, Tnfaip3, Gfpt1, Traf1, Gigyf1, Mid1, Nckap1l, Maf, Alkbh3, Yy1, Zfp518a, Esyt2,
Kat7, Slc25a40, Ppp1r8, Rplp0, Asb3, Actn1, Trappc3, Trp53bp2, Cnot7, Rdx, Zdhhc20, Tmem237, Slc23a2, Cetn2, Zfp689, Ppp1cb, Atf7ip, Rock2, Nipsnap2, Foxc1, Aspm, Bach2, Pik3cd, Pdhb, Atp2a3,
Klhdc1, Adam10, Celsr1, Zfp512, Gnl3l, Nsdhl, Gpam, Ndel1, Nup58, Slc39a6, Itsn2, Txndc12, Tmem127, Hycc2, Nsd2, Uroc1, Shisa5, Rnf19a, Dpysl2, Plg, Samd4b, Ccni, Tpra1, Ccng2, Qser1,
Klhl20, Sesn3, Ppp4r3a, Cwc15, Eif1b, Parp4, Irf2bp2, Cdc14a, Ulk1, Mink1, Snrnp200, Tmx3, Hps5, Triobp, Diaph1, Slc71a2, Itpr2, Katnbl1, Cog7, Plxna1, Hnrnpul2, Mob4, Eeig2, Sugct, Camk2n1,
Rreb1, Insr, Emb, Atp11c, Ark2n, Cox17, Eif4ebp2, Anp32b, Crebrf, Zranb1, Tomm22, Pdrg1, Setd1a, Tet2, Rufy2, Rexo1, Scly, Slain1, Serpinf2, Pkn3, Ckap5, Tapt1, Stc1, Ncapd2, Zswim3,
Zbtb1, Zeb1, Hapstr1, Usp47, Nrde2, Slc25a26, Stk17b, Agps, Zfp617, Snx13, Six4, Nptn, Mphosph8, Syncrip, Cnot6, Tollip, Plagl2, Stxbp5, Ptpn2, Fxr1, Epm2aip1, Kpnb1, Srek1, Golga1, Mat2b,
Fbxl3, Tm6sf1, Ranbp2, Dsg2, Rabl3, Derl1, Hnrnpdl, Ccser2, Grem2, Prkch, Lars1, Gzf1, Dcn, Bcl11b, Usp34, Ino80, Csf1, Tor1b, Castor2, Zfp568, Bloc1s4, Nipal3, Dcaf8, Zc3h6, Armc1,
Acadsb, Lats1, Exoc5, Canx, Rps6kb1, Fam193a, Ago3, Tfdp1, Tusc3, Rbm25, Bcl2, Magt1, Cyld, Maml2, Erlec1, Cul2, Mplkip, Klrd1, Sel1l, Psd4, Golph3, Maff, Pum2, Ccdc71l, Snx30,
Cflar, Slf2, Trak2, Fam120a, Upf2, Gtf3c2, Tcf20, Creb3l2, Esd, Nampt, Map2k7, Dcaf6, Igf1r, Pygb, Tspan14, Cant1, Creb1, Naa80, Scfd2, Josd1, Ddx3y, Sidt2, Pds5b, Xiap, Arid2,
Mical1, Rbx1, Kif1c, Ensa, Fmr1, Elovl2, Mylip, Msi2, Mex3c, Nsd1, Jak2, Thbd, Cyp2c70, Txn2, Pla2g15, Ubr1, Cd9, Pola1, Phf10, Cdc50a, Skp2, Nt5e, Wbp11, Tpm3, Slc61a1,
Sdcbp, Zbtb34, Sp3, Smarca5, Tubgcp6, Nudt3, Taf4, Mospd2, Ttk, Tgs1, Brd4, Usp49, Dennd10, Trappc1, Rpl22, Cep97, Cpne3, Clock, Smarcc1, Stat2, Eef1akmt1, Cpeb4, Firrm, Zfp706, Tlr13,
Synj1, Lrp8, Dcun1d4, Ankrd44, Lpcat3, Amacr, Mcm2, Heatr1, Scaf11, Naa50, Abhd13, Sh3gl1, Tm2d1, Zfp62, Ube3c, Fam133b, Ankhd1, L3mbtl3, Ccne2, Fam107b, Abcb11, Pggt1b, Taf1, Zfp395, Klhl28,
Abhd10, Lrrc8d, Ddb1, Zmym1, Man1a, Dnaja1, Pag1, Pde7a, Metap1, Irag2, Srrt, Tubb4b, Tmem64, Kif5b, Ap3s2, Prdx6, Zwint, Dnajc14, Rfc3, Etnk1, Tti1, Celf2, Pnpt1, Igf2r, Mthfr,
Lin9, R3hcc1l, C1galt1, Stt3b, Plk1, Apobr, Stard5, Rora, Stk11, Supt20, Aida, Braf, Iars1, Kmt2c, Prkcd, Enpp4, Elmo1, Gk5, Ctsc, Pms2, Phrf1, Atp6v0d1, Cdk16, Insig1, Heatr3,
M6pr, Rev3l, Ahdc1, Cox19, Vps35, Abca8b, Slc9a6, Kif20a, Ep300, Shq1, Men1, Adh1, Spred1, Icos, Phip, Ppp1r3e, Ints4, Klhdc3, Parp6, Zfp827, Fcgr1, Rabep1, Gna13, Rasgrp1, Grsf1,
Tnfrsf26, Mrpl49, Sin3a, Ptbp1, Akt2, Ubr3, Tbl1xr1, Rassf2, Usp12, Icam2, Fndc3a, Gbp8, Bub1, Anp32e, Zfp217, Thap12, Pds5a, Tbx21, Kif1b, Fchsd2, Cpm, Rab10, Mtmr3, Plekha2, Pfkp,
Epb41l2, Ssb, Fyn, Ogt, Tle1, Tgfbr3, Helz, Cdk4, Pik3ca, Dstyk, Ivns1abp, Cdk19, Tec, Dnal1, Hdac4, Pde4d, Mdp1, Tmem263, Dennd5b, Abl2, Dpagt1, Srgap2, Ranbp1, Prrc2c, Ska2,
Bcl9, Fam168a, Faah, Cp, Zbtb7a, Smurf1, Acox1, Reck, Tmem167b, Usp24, Fnbp4, Necap1, Slc30a9, Rcn2, Stk38, Sik2, Inpp5d, Daam1, Psme2b, C030006K11Rik, Zfp36, P2ry10, Kbtbd2, Ppp2ca, Plek,
Rab27a, Acap2, Atp2c1, Hprt1, Snx8, Zmym2, Dpyd, Csnk1a1, Sema6d, Mtif2, Tmem87a, Mis18bp1, Chmp1b, Rap2b, Mast4, Rtcb, Zc3h14, Ulk2, Utp18, Scmh1, Cept1, Zfp148, Dnajc16, Abcc2, Sdf2l1,
F2rl2, Chfr, Cnp, Ubr7, Nek1, Nt5dc1, Gabpb2, Cobll1, Tubb6, Unc13a, Klf10, Etf1, Ddx39b, Zfand6, Grb2, Mapre1, Pid1, Atp6ap2, Parg, Tnfrsf1b, Nsun3, Lamp2, Trim59, Lin7c, Aqr,
D030056L22Rik, Hsp90b1, Rasa1, Sqle, Stard4, Hcfc1, Mto1, Npas2, Ramp3, Itgb3, Krr1, Xrn1, C6, Ncoa6, Jade2, Ppp6r3, Arcn1, Vps37b, Rhbdd1, Ing3, Cep68, Ptger2, Mxi1, Pcbp1, Bcl2l13,
Serpinb6b, Phf6, Slc37a4, Slk, Tle4, Per2, Usp31, Eif3a, Pdss2, Anapc10, Wnk1, Ccna2, Hc, Erf, Znrf3, Nfya, Glyr1, Galnt2, Cbx4, Abi1, Lrpprc, Nsg2, Fnip1, Gnptab, Cxadr,
Akap1, Slc35g1, Bhlhe41, Btbd7, Smg5, Dock4, Pitpna, Btaf1, Stard13, Zfp760, Dmxl1, Zfx, Tab1, Ppp2r5e, Ei24, Phf20, Jmy, Tmem256, Tob2, Zbtb14, Shoc2, Nol10, Emc7, Zbtb37, Rbm27,
Ccnd1, Spg21, Rap1gds1, Kpna1, Nxpe3, Cul3, Atg16l1, Apbb2, Zfp53, Tasor, Kdm5a, Tnrc18, Pabir2, Xpo1, Marchf5, Elf2, Umps, Vldlr, Rgl2, Ppp1r9a, Capn2, Nom1, Dennd1b, Apob, Itih3,
Cdk17, Arpc3, Smap1, Ccar1, Ahi1, Ifng, Psmd2, Mix23, Cers5, Gnpda2, Sgk1, Lbh, Aldh8a1, Olfml1, Stag2, Tgif1, Snapc1, Cep55, Cracr2a, Tial1, Slc25a37, Med12l, Phyh, Otud4, Rubcn,
Parp1, Ano6, Fcgr2b, Csde1, Tiparp, Usp40, Sowahb, Mdh1, Tnpo3, Zgrf1, Tank, Fasn, Ralbp1, Evl, Mllt3, Ccdc50, Upf1, Slc46a1, Ces1b, Acat2, Ube2a, Fbxo3, Plcl2, Yars1, Atp6v1a,
Pvr, Hnrnpc, Tnfaip8l2, Rab33b, Galk2, Alg9, Senp2, Armc8, Taf10, Med27, Parvg, Upp2, Ccny, Foxo1, Smc2, Trpv2, C4b, Cxcl2, St3gal6, Elmod2, Cfl1, Npepps, Ttc21b, Bach1, Gm20503,
Mrps9, Hint1, Fbxl5, Map3k1, Mcph1, Ddx47, Mark2, Acadm, Erp44, Gfm1, Rbm26, Nab2, Heatr5b, Septin11, Ddx6, Pgd, Rnf180, Stradb, Crebzf, Nr4a3, Slc25a51, Ube3a, Nlk, Tmf1, Atp23,
Pten, Rspry1, Arhgef6, Dync2h1, Sfmbt1, Sik1, Polr3e, Acy1, Ly6g2, Gpm6b, Eif4a2, Kat14, Slc50a1, Herc2, Tmcc1, Lysmd3, Snip1, Zfp81, Srsf9, Macrod2, Zfp664, Eid1, Nacc2, Agbl5, Tfrc,
Wdr3, Setd5, Pcm1, Brca2, Wsb1, Slc26a2, Pxylp1, Hira, Pank3, Insm1, Slc16a6, Zbtb10, Sacs, Tut4, Csnk1d, Dhcr7, Trdmt1, Wdr26, Trappc11, Rpl32, Kmt5b, Dcun1d5, Exoc8, Adrb2, Psap,
Mapk1ip1l, Dcp2, Cnot1, Taf9b, Sertad2, Fundc1, Nr4a1, Jpt1, Cramp1, Fbxw11, Flrt2, Sec22c, Nup153, Arid5b, Patz1, Rwdd4a, Mycbp2, Haus3, Tbrg1, Fnbp1l, Asl, Foxo3, Amer1, Arid1b, Adnp,
Carm1, Gusb, Pfdn1, Dock1, Crebbp, Hgd, Ctla4, Sppl2a, Sdad1, Hook3, Arv1, Tfg, Map3k13, Fosl1, Rasa2, Rab8b, Prkdc, Sike1, Map3k2, Dram1, Bnip2, Rchy1, Ercc6, Sec23b, Pgrmc2,
Snx2, E2f7, Klhl3, Znfx1, Maml1, Nf2, Tmem94, Spg11, H4c11, Ythdf3, Smurf2, Ranbp6, Actn4, Ube2r2, Rheb, Dhfr, Med13l, Btf3l4, Retreg2, Bltp3b, Mtarc2, Dctn4, Foxp1, Enpp3, Tpr,
Ankrd17, Nfatc3, Ppm1g, Sf3b1, Zbtb44, Atp2a2, Dgat1, Togaram1, Ccnd2, St6gal1, Ifngr2, Zmym4, Pctp, Zdhhc8, Xpo7, Arhgap18, Dnajc9, Eml4, Zfp292, Acss1, Tgoln1, Scfd1, Spcs2, Appl1, Lin52,
Usp45, Vps36, Zfp24, Diaph3, Shprh, Mrpl3, Tax1bp1, Slc36a4, Zfp266, Anapc11, Paxbp1, Septin6, Hp1bp3, Dyrk2, Tnrc6b, Inpp5k, Ptch1, Pja2, Nek7, Atad2, Ids, Zdhhc18, Nfil3, Ocrl, Mthfd1l,
Srgn, Polr2g, Gpcpd1, Slc46a3, Zkscan1, Ap3m1, Dixdc1, Stxbp3, Pitpnm2, Cct8, Gpatch8, Map2k1, Fbxl20, Prkaa2, Calcrl, Cpn2, Kcnip2, Mbip, Cnn3, Eif4g3, Ssbp2, Kctd5, Rabgap1l, Lipa, Arpc4,
Ptgr2, Tob1, Creg1, Kars1, Chdh, Spin4, Septin2, Egr1, Ubr4, Zfp770, Tef, Cmah, Kat6b, Fem1c, Rps6ka1, Gss, Phospho2, Prkca, Ldlrap1, Cdc42, Pde10a, Itch, Relch, Heatr6, Rbl1,
Klhdc2, Hk2, Apex1, Sub1, Bcl9l, Hnrnpr, Efr3a, Srbd1, Aldh5a1, Nup214, Capzb, Rgs19, Chd8, Cdk7, Fermt3, Lman1, Fam91a1, Ppwd1, Ldha, Aacs, Tmem11, Il4ra, Ctr9, Mfsd6, Vezt,
Nfe2l2, Btbd6, Nit1, Psma1, Il6st, Ginm1, Rbm12, Dnajc7, Vasp, Gpr65, Tubd1, Atp5f1a, Klf6, Cldn12, Golga4, Rps6ka5, Dda1, Tmem170b, Hspd1, Mcm8, Nars2, Erap1, Bbx, Smad4, Ptpa,
Gucy1a1, Akap13, Wbp1l, Fam114a2, Kyat3, Qki, Aqp9, Ireb2, Msl2, Nsd3, Mid1ip1, Pals1, Luc7l, Nde1, Osbpl8, Slc35d3, Rab22a, Smarca2, Hcfc2, Uba1, Celf1, Mrpl33, Myef2, Aak1, Pou2af1,
Nuf2, Arl6ip1, Scarf1, Nfia, Clk4, Smarcc2, Rock1, Lef1, Clasp2, Naa35, Nrip1, Idnk, Rrm1, Spsb1, Pigm, Dock11, Polr3g, Plxnb2, Socs4, Galnt3, Trak1, Mib1, Zfp644, Def6, Gpalpp1,
Ap1s3, Trappc14, Pdk1, Uchl5, Rps6ka4, Rapgef6, Pxn, Slamf7, Iah1, Armcx5, Cyth3, Ddit3, Tet3, Ttll4, Rrp1b, Tgds, Jup, Ppp3cb, Il2rg, Rad23b, Isyna1, Gbe1, Nabp1, Apom, Spast,
Wrnip1, Kif18a, Rad17, Atosa, Sec24a, Rab21, Nsun2, 1810030O07Rik, Matr3, Kif2c, Dyrk1a, Aamp, Npc2, Selenop, Kif3b, Zcchc2, Paip1, Ssr1, Lnpep, Abca2, Xrn2, Anxa7, Sack1f, Naa60, Serping1,
Abhd2, Ap2a2, Ms4a4b, Hipk2, Ift20, Cspp1, Slc35a5, Cbx5, Ly75, Atr, Becn1, Ammecr1l, Rnf8, Top3a, Pkp4, Coq2, Scarb1, Cdipt, Pdha1, Arhgap19, Parp9, Mob1a, Cops3, Ikbip, Crocc,
Wdr7, Rars1, Lactb2, Trub2, E2f3, Rcor1, Slc4a7, Chic2, Kdm3b, Desi2, Snx6, Larp4b, Cdyl, Grn, Iqsec1, Cyp1a2, Pip4k2b, Cadm1, Irak4, Cnep1r1, Nisch, Tcp11l2, Copb1, Rlim, Strada,
Cetn3, Dusp5, Tent5c, Lyn, Gch1, Mlec, Ift46, Lpl, Top2a, Pigh, Ap4b1, Exoc6, Idh1, Pum1, Ankmy2, Cep170, Trap1, Rgs5, 6030458C11Rik, Anp32a, Zyx, Tnfaip1, Pkn1, Slc22a23, Kbtbd8,
Phlda1, Pclaf, Surf2, Cnnm3, Tmem167, B4galt3, Rhobtb1, Kbtbd7, Plod2, Ttc13, Rab7, Ganab, Usp15, Son, Taok2, Ubl3, Gopc, Snrk, G3bp2, Hif1a, Hgs, Inpp4a, Dmtf1, Ap1g1, Cdk13,
Psme4, Pwwp2a, Camk4, Usp10, Uba3, Ociad1, Kpna3, Chp1, Zfp451, Plekho2, Dpy19l4, Fbxo8, Kdm7a, Ddi2, Uchl3, Pafah1b1, Ppp2r5a, Ybx1, Zfp945, Aox3, Ifrd1, Cops2, Sqor, Egr3, Rps6ka3,
Inpp4b, Prkd3, Fbxl14, Trio, Rgs2, Chd7, Tceanc, Chd2, Spry1, Prag1, Zfp84, Chd9, Haus2, Zfp322a, Ghitm, Smcr8, Supt16, Gimap1, Smpd4, Chtop, Dnah8, Mindy3, Papolg, Seh1l, Srsf10,
Trim28, Rab3il1, Plekhm1, Ets2, Skp1, Slc7a2, Cabin1, Hcls1, Atxn7, Fgfr1op2, Dnajc10, Nr3c1, Atxn7l3b, Pcnp, Hsph1, Cep120, Mpv17, Surf4, mt-Cytb, Kitl, Top2b, Cited2, Sp2, Chchd2, Peak1,
Tcf12, Fam117b, Zdhhc12, Atxn1l, Igsf8, Psen2, Usp16, Gls2, Sgk3, Pdia6, Zfp800, Map3k5, Glod4, Poldip2, Pibf1, Nufip1, Hpgds, Pitpnc1, Trappc8, Abcc3, Foxq1, Jarid2, Ep400, Map4, Acad11,
Mapk6, Nfatc2, Pdxk, Arhgap25, Stag1, Ttc7, Cd3g, Wdr59, Ube2j2, Sdc2, Tmem68, Vrk1, Abtb2, Rnf2, Ate1, Tmem260, Gmcl1, Tpcn1, Cdc6, Ilf3, Abcc5, Zbtb33, Ppp4c, Gls, Cpsf6,
Tnfsf8, Prpf8, Atp5pf, Stat3, Fkbp1a, Tipin, Atp8b2, Lratd2, Slc38a2, Tnfsf12, Flii, Gsk3b, Wdr75, Cblb, Cenpi, Rsbn1, Cnot9, Usp38, Pigg, Crot, Cd44, Tnfsf9, Scyl2, Fbxo11, Pex13,
Ppip5k2, Gpkow, Tm9sf3, Lsm12, Klhl24, Cd3e, Sgms1, Pmp22, Etfrf1, Acbd3, Slc25a19, E2f8, Wwp1, Epg5, Epb41, Polk, Cdh8, Ddx39a, Ccdc6, St8sia4, Lcor, Znrf2, Egln3, Fuca2, Miga2,
Map2k3, Ppp2r1a, Gan, Sacm1l, Bcor, Cast, Hnrnpd, Scaf8, Mxd1, Gnai2, Ndufb8, Tars1, Stk35, Dhx15, Babam2, Slc25a4, Cit, Loxl2, Ppp6r1, Rnft1, Rffl, Ewsr1, Amfr, Nr2c2, Ppm1d,
Gnai3, Rpia, Snx16, Lemd3, Gosr2, Dcp1a, Pif1, Pfas, F2rl1, Rfc1, Lgals3bp, Crls1, Nr4a2, Tnks2, Anapc1, Phlpp1, Ss18l1, Hacd3, Riok1, Sec24c, Cpt1a, Ifi47, Brwd1, Fcho2, Rhot1,
Creb5, Mybl1, Cebpz, Runx1, Foxj3, Hk1, Vamp4, Rbm24, Rnf38, Cbx6, Smim8, Gm49510, Nono, Tbc1d24, Slc20a2, Zscan26, Tmem165, Thoc2, Rc3h1, Zfp758, Echdc1, Eif4enif1, Csnk2a1, Rab6b, Sp1,
Zdhhc21, Nfatc2ip, Arid4b, Micu1, Usp37, Mettl5, Lifr, Hnrnph1, Ppm1b, Zfand3, Ppp3r1, Ankib1, N4bp2l2, Peli1, Stx11, Med25, Golga3, Slc30a5, Eif1ax, Secisbp2l, Ocln, Tspan13, Dusp1, Trpc4ap, Rpl13a,
Ssbp3, Mef2a, Naa16, Pfdn4, Cdk2, Tns1, Insig2, Lmbrd1, Slc35b2, Rps14, Nox4, Gnb4, Pepd, Zfp281, Susd6, Bhlhb9, Lrrfip1, Pou2f1, Tanc1, Tacc3, Fzd7, Zfp831, Arih1, Pnn, Gatd1

microRNA: mmu-miR-142a-5p
